# negative regulation of epithelial cell proliferation

Organism: Mus musculus
Source: miEAA, miRPathDB GO Biological process mature

microRNAs (14):
mmu-miR-135a-5p, mmu-miR-135b-5p, mmu-miR-1a-3p, mmu-miR-206-3p, mmu-miR-222-3p, mmu-miR-23a-3p, mmu-miR-23b-3p, mmu-miR-449b, mmu-miR-449c-5p, mmu-miR-503-5p, mmu-miR-511-5p, mmu-miR-532-5p, mmu-miR-582-5p, mmu-miR-664-3p
